Organism: Homo sapiens
Source: miEAA, NPInter precursor

microRNAs (1):
- hsa-mir-150

microRNA set: NONHSAG037472
